cardiac muscle cell differentiation
Danio rerio, FishEnrichr library Phenotype GeneRIF Predicted zscore

Set type: genes predicted for the term from their co-expression with genes already linked to it

Genes (56):
- gpc4 (glypican 4)
- notch1b (notch receptor 1b)
- ybx1 (Y box binding protein 1)
- flncb (filamin C, gamma b (actin binding protein 280))
- itga5 (integrin subunit alpha 5)
- lfng (LFNG O-fucosylpeptide 3-beta-N-acetylglucosaminyltransferase)
- ctnna1 (catenin alpha 1)
- sox11a (SRY-box transcription factor 11a)
- wls (Wnt ligand secretion mediator)
- boc (BOC cell adhesion associated, oncogene regulated)
- fbl (fibrillarin rRNA 2'-O-methyltransferase)
- ror2 (receptor tyrosine kinase-like orphan receptor 2)
- ryk (receptor like tyrosine kinase)
- amotl2a (angiomotin like 2a)
- esco2 (establishment of sister chromatid cohesion N-acetyltransferase 2)
- vclb (vinculin b)
- pard6gb (par-6 family cell polarity regulator gamma b)
- dtnba (dystrobrevin, beta a)
- nucleolin (nucleolin multifunctional protein)
- ncaph (non-SMC condensin I complex, subunit H)
- lamb1a (laminin subunit beta 1a)
- fzd7b (frizzled class receptor 7b)
- fgfr1a (fibroblast growth factor receptor 1a)
- gata5 (GATA binding protein 5)
- jam3b (junctional adhesion molecule 3b)
- ptch2 (patched 2)
- cemip2 (cell migration inducing hyaluronidase 2)
- elavl1a (ELAV like RNA binding protein 1a)
- arf1 (ARF GTPase 1)
- vangl2 (VANGL planar cell polarity protein 2)
- col18a1a (collagen type XVIII alpha 1 chain a)
- ssrp1a (structure specific recognition protein 1a)
- sae1 (SUMO1 activating enzyme subunit 1)
- bms1 (BMS1 ribosome biogenesis factor)
- id1 (inhibitor of DNA binding 1, HLH protein)
- hdac1 (histone deacetylase 1)
- smo (smoothened, frizzled class receptor)
- cdh2 (cadherin 2, type 1, N-cadherin (neuronal))
- dld (deltaD)
- myo18ab (myosin XVIIIA b)
- akt2 (AKT serine/threonine kinase 2)
- rbmx (RNA binding motif protein X-linked)
- rock2a (rho-associated, coiled-coil containing protein kinase 2a)
- ctcf (CCCTC-binding factor (zinc finger protein))
- notch3 (notch receptor 3)
- gspt1l (G1 to S phase transition 1, like)
- rarab (retinoic acid receptor, alpha b)
- yap1 (Yes1 associated transcriptional regulator)
- fbn3 (fibrillin 3)
- hcfc1a (host cell factor C1a)
- rac1a (Rac family small GTPase 1a)
- ajuba (ajuba LIM protein)
- dvl2 (dishevelled segment polarity protein 2)
- igf2bp1 (insulin like growth factor 2 mRNA binding protein 1)
- smarca4a (SWI/SNF related BAF chromatin remodeling complex subunit ATPase 4a)
- sulf1 (sulfatase 1)
